# positive regulation of heart rate

Organism: Canis lupus familiaris
Source: Gene Ontology annotations
Aspect: biological process
Evidence codes: IBA biological aspect of ancestor; IEA electronic annotation

Any process that activates or increases the frequency or rate of heart contraction.

Genes annotated directly (3):
- ADM (adrenomedullin): involved in, IBA; IEA
- ADM2 (adrenomedullin 2): involved in, IBA; IEA
- ADM5 (adrenomedullin 5 (putative)): involved in, IBA; IEA

Genes annotated directly: involved in, IEA (5):
SLC1A1, KCNQ1, EDN1, HRC, SCN3B

Identifier: GO:0010460
Parent terms: is a regulation of heart rate; is a positive regulation of heart contraction
